small nasal bone
Mus musculus (genes given as human orthologs), Harmonizome dataset MPO Gene-Phenotype Associations

reduced size of either of two rectangular bone plates forming the bridge of the nose (Mammalian Phenotype Ontology, MP_0004470)

Link: http://www.informatics.jax.org/searches/Phat.cgi?id=MP:0004470
Set type: phenotype
Association: gene-phenotype associations from phenotyping studies of knockout mice
Measurement: association by various assays depending on phenotype

Genes (34):
- ALKBH1 (alkB homolog 1, histone H2A dioxygenase)
- ANKRD11 (ankyrin repeat domain 11)
- ARID5B (AT-rich interaction domain 5B)
- BAZ1B (bromodomain adjacent to zinc finger domain 1B)
- BMP4 (bone morphogenetic protein 4)
- BMP5 (bone morphogenetic protein 5)
- BRD4 (bromodomain containing 4)
- CHST11 (carbohydrate sulfotransferase 11)
- COL2A1 (collagen type II alpha 1 chain)
- CREBBP (CREB binding lysine acetyltransferase)
- DLX5 (distal-less homeobox 5)
- DNMT3B (DNA methyltransferase 3 beta)
- FGF9 (fibroblast growth factor 9)
- FGFR3 (fibroblast growth factor receptor 3)
- GJA1 (gap junction protein alpha 1)
- GUSB (glucuronidase beta)
- HSPG2 (heparan sulfate proteoglycan 2)
- MIR140 (microRNA 140)
- MSX1 (msh homeobox 1)
- NKD1 (NKD inhibitor of Wnt signaling pathway 1)
- NPR2 (natriuretic peptide receptor 2)
- PHEX (phosphate regulating endopeptidase X-linked)
- PRDM16 (PR/SET domain 16)
- PRKRA (protein activator of interferon induced protein kinase EIF2AK2)
- PSIP1 (PC4 and SRSF1 interacting protein 1)
- RAI1 (retinoic acid induced 1)
- ROR2 (ROR family WNT receptor 2)
- RUNX2 (RUNX family transcription factor 2)
- RYK (receptor like tyrosine kinase)
- SCHIP1 (schwannomin interacting protein 1)
- SH3PXD2B (SH3 and PX domains 2B)
- TCOF1 (treacle ribosome biogenesis factor 1)
- TGIF1 (TGFB induced factor homeobox 1)
- TIPARP (TCDD inducible poly(ADP-ribose) polymerase)
